GAD Gene-Disease Associations
Organism: Homo sapiens
Source: Harmonizome
Gene-disease associations curated from genetic association studies

neoplasms, testis; seminoma; testicular neoplasms: AR
  disease cluster belonging to disease group cancer (Genetic Association Database)
oral cancer; leukoplakia: GSTM1, GSTM3, GSTP1, GSTT1, XRCC1
  disease cluster belonging to disease group cancer (Genetic Association Database)
sarcoidosis, pulmonary; uveitis: NOD2
  disease cluster belonging to disease group immune (Genetic Association Database)
alpha-thalassemia; anemia; glucosephosphate dehydrogenase deficiency; malaria, falciparum; sickle cell trait: G6PD, HBA1, HBB
  disease cluster belonging to disease group hematological (Genetic Association Database)
thyroid diseases; thyroid neoplasm; thyroid neoplasms: BRAF, KRAS, NRAS, NTRK1, RET
  disease cluster belonging to disease group cancer (Genetic Association Database)
endometrial cancer; hyperinsulinemia: CYP17A1
  disease cluster belonging to disease group cancer (Genetic Association Database)
arthritis, rheumatoid; fractures, bone; spinal fractures: MTHFR
  disease cluster belonging to disease group immune (Genetic Association Database)
cell transformation, neoplastic; central nervous system neoplasms; central nervous system tumors; lymphoma: MTR
  disease cluster belonging to disease group cancer (Genetic Association Database)
diabetes, type 2; body fat; lipid metabolism: UCP3
  disease cluster belonging to disease group metabolic (Genetic Association Database)
hypertension induced by pregnancy; hypertension, pregnancy-induced: ACE, AGT, LEP, LEPR, NOS3, PPARG
  disease cluster belonging to disease group reproduction (Genetic Association Database)
b-cell lymphomas; hepatitis c, chronic; lymphoma, b-cell: IL10
  disease cluster belonging to disease group cancer (Genetic Association Database)
breast density: IGF1, IGFBP3, IRS1, PIK3CB
  disease cluster belonging to disease group normalvariation (Genetic Association Database)
impaired left ventricular function: MPO
cardiovascular diseases; metabolic syndrome x: ACE, PPARG
  disease cluster belonging to disease group cardiovascular (Genetic Association Database)
serum matrix metalloproteinase: MMP3, SLC24A3
  disease cluster belonging to disease group hematological (Genetic Association Database)
hiv infections; hyperlipidemias; [x]human immunodeficiency virus disease: APOE
  disease cluster belonging to disease group infection (Genetic Association Database)
insulin release and insulin sensitivity: KCNJ11
  disease cluster belonging to disease group metabolic (Genetic Association Database)
apoplexy; giant cell arteritis; polymyalgia rheumatica; stroke; temporal arteritis; vision, low: TLR4
  disease cluster belonging to disease group unknown (Genetic Association Database)
adenocarcinoma; gastritis; helicobacter infections; stomach neoplasms: CYP2E1, IL6
  disease cluster belonging to disease group cancer (Genetic Association Database)
adenomatous polyposis coli; colorectal neoplasms; neoplasm recurrence, local: NAT2
  disease cluster belonging to disease group cancer (Genetic Association Database)
leukemia; leukemia, myelodysplastic (trlimds): CYP3A4, GSTM1, GSTT1, NQO1, NQO2
  disease cluster belonging to disease group cancer (Genetic Association Database)
dental occlusion, traumatic; periodontal attachment loss; periodontitis; tooth mobility: IL1A, IL1B
  disease cluster belonging to disease group unknown (Genetic Association Database)
insulin sensitivity; glucose disposal: LIPE
  disease cluster belonging to disease group metabolic (Genetic Association Database)
graves disease; graves ophthalmopathy; graves' disease; thyroid associated opthalmopathies: ADRB2, HLA-DRB1, IFIH1, IL1A, IL1B, NFKB1
  disease cluster belonging to disease group immune (Genetic Association Database)
calcinosis; coronary disease; coronary heart disease; diabetes mellitus type ii; diabetes mellitus, type 2; diabetic angiopathies: GPX1
  disease cluster belonging to disease group unknown (Genetic Association Database)
abortion, habitual; pregnancy complications; thrombophilia: F2, F5
  disease cluster belonging to disease group reproduction (Genetic Association Database)
alcoholism; carcinoma, squamous cell; head and neck neoplasms; squamous cell carcinoma: ADH1B, ALDH2
  disease cluster belonging to disease group cancer (Genetic Association Database)
alprazolam metabolism: CYP2C19
  disease cluster belonging to disease group pharmacogenomic (Genetic Association Database)
hypertension, pregnancy-induced; pre-eclampsia; thrombophilia: F2, F5
  disease cluster belonging to disease group cardiovascular (Genetic Association Database)
hypertension; kidney failure; kidney; failure: ACE
  disease cluster belonging to disease group unknown (Genetic Association Database)
